# BIOCARTA_ERAD_PATHWAY

Organism: Homo sapiens
Source: MSigDB C2, Enrichment Map gene sets

Genes (16):
GANAB, UBA2, MOGS, EDEM1, MAN1A1, SKP1, UGGT1, SAE1, MAN2A2, SEC61A1, UBE2I, CANX, RBX1, MAN1A2, MAN2C1, FBXO2
